GO term: estradiol 17-beta-dehydrogenase [NAD(P)+] activity
Species: Canis lupus familiaris
Database: Gene Ontology annotations
Description: Catalysis of the reaction: estradiol-17-beta + NAD(P)+ = estrone + NAD(P)H + H+. The activity can use NAD+ or NADP+ as the acceptor.
Identifier: GO:0004303
Parent terms: is a steroid dehydrogenase activity, acting on the CH-OH group of donors, NAD or NADP as acceptor
Aspect: molecular function
Evidence codes: IBA biological aspect of ancestor; IEA electronic annotation; ISS sequence or structural similarity

Genes annotated directly (5):
- HSD17B2 (hydroxysteroid 17-beta dehydrogenase 2): enables, IBA; IEA
- HSD17B8 (hydroxysteroid 17-beta dehydrogenase 8): enables, IEA; ISS; IBA
- HSD17B10 (hydroxysteroid 17-beta dehydrogenase 10): enables, IEA; IBA
- HSD17B1 (hydroxysteroid 17-beta dehydrogenase 1): enables, IEA; IBA
- HSD17B7 (hydroxysteroid 17-beta dehydrogenase 7): enables, IEA; IBA

Genes annotated directly: enables, IEA (6):
DHRS11 HSD17B6 HSD17B12 HSD17B11 HSD17B4 RDH8
